# AUACAUA

Organism: Mus musculus
Source: miEAA, miRBase Seed family mature

microRNAs (8):
- mmu-miR-467g
- mmu-miR-466d-3p
- mmu-miR-297c-3p
- mmu-miR-669d-3p
- mmu-miR-466a-3p
- mmu-miR-297b-3p
- mmu-miR-466e-3p
- mmu-miR-297a-3p
